Organism: Mus musculus
Source: miEAA, GO Annotations indirect mature

microRNAs (2):
mmu-miR-204-5p mmu-miR-5101

microRNA set: positive regulation of lateral attachment of mitotic spindle microtubules to kinetochore (GO:1905116)
